Organism: Rattus norvegicus
Source: miEAA, GO Annotations indirect mature

microRNAs (2):
- rno-miR-29b-3p
- rno-miR-124-3p

microRNA set: integrin alpha10-beta1 complex (GO:0034680)
